Megalencephaly
Homo sapiens, Human Phenotype Ontology gene annotations

Diffuse enlargement of the entire cerebral hemispheres leading to macrocephaly (with or without overlying cortical dysplasia).

Identifier: HP:0001355
Synonyms: Macrencephaly
Parent terms: is a Abnormal cerebral morphology
Child terms with annotated genes: Hemimegalencephaly (15)

Genes with this phenotype in their diseases (35):
- AKT3 (AKT serine/threonine kinase 3): Megalencephaly-polymicrogyria-postaxial polydactyly-hydrocephalus syndrome (ORPHA:83473, very frequent)
- ASPA (aspartoacylase): Severe Canavan disease (ORPHA:314911, occasional)
- CCND2 (cyclin D2): Megalencephaly-polymicrogyria-postaxial polydactyly-hydrocephalus syndrome (ORPHA:83473, very frequent); megalencephaly-polymicrogyria-polydactyly-hydrocephalus syndrome 3 (OMIM:615938, 12/12)
- CDON (cell adhesion associated, oncogene regulated): Septopreoptic holoprosencephaly (ORPHA:280195, occasional)
- CRADD (CARD and death domain containing adaptor protein): intellectual developmental disorder, autosomal recessive 34, with variant lissencephaly (OMIM:614499)
- CRIPTO (cripto, EGF-CFC family member): Septopreoptic holoprosencephaly (ORPHA:280195, occasional)
- DISP1 (dispatched RND transporter family member 1): Septopreoptic holoprosencephaly (ORPHA:280195, occasional)
- DLL1 (delta like canonical Notch ligand 1): Septopreoptic holoprosencephaly (ORPHA:280195, occasional)
- DOT1L (DOT1 like histone lysine methyltransferase): Nil-Deshwar neurodevelopmental syndrome (OMIM:621265, 1/8)
- EIF2B5 (eukaryotic translation initiation factor 2B subunit epsilon): leukoencephalopathy with vanishing white matter 5 (OMIM:620315, 3/4)
- FGF8 (fibroblast growth factor 8): Septopreoptic holoprosencephaly (ORPHA:280195, occasional)
- FGFR2 (fibroblast growth factor receptor 2): Apert syndrome (OMIM:101200)
- FGFR3 (fibroblast growth factor receptor 3): severe achondroplasia-developmental delay-acanthosis nigricans syndrome (OMIM:616482, 1/4); achondroplasia (OMIM:100800)
- FOXH1 (forkhead box H1): Septopreoptic holoprosencephaly (ORPHA:280195, occasional)
- GAS1 (growth arrest specific 1): Septopreoptic holoprosencephaly (ORPHA:280195, occasional)
- GLI2 (GLI family zinc finger 2): Septopreoptic holoprosencephaly (ORPHA:280195, occasional)
- HEPACAM (hepatic and glial cell adhesion molecule): megalencephalic leukoencephalopathy with subcortical cysts 1 (OMIM:604004, 1/1); megalencephalic leukoencephalopathy with subcortical cysts 2A (OMIM:613925); megalencephalic leukoencephalopathy with subcortical cysts 2B, remitting, with or without impaired intellectual development (OMIM:613926, 18/18)
- HERC1 (HECT and RLD domain containing E3 ubiquitin protein ligase family member 1): Megalencephaly-severe kyphoscoliosis-overgrowth syndrome (ORPHA:457359, frequent); macrocephaly, dysmorphic facies, and psychomotor retardation (OMIM:617011, 1/2)
- MLC1 (modulator of VRAC current 1): megalencephalic leukoencephalopathy with subcortical cysts 1 (OMIM:604004, 1/1)
- MTOR (mechanistic target of rapamycin kinase): Macrocephaly-intellectual disability-neurodevelopmental disorder-small thorax syndrome (ORPHA:457485, very frequent); macrocephaly-intellectual disability-neurodevelopmental disorder-small thorax syndrome (OMIM:616638, 1/4)
- MYCN (MYCN proto-oncogene, bHLH transcription factor): Megalencephaly-Polydactyly Syndrome (OMIM:620748, 3/3)
- NODAL (nodal growth differentiation factor): Septopreoptic holoprosencephaly (ORPHA:280195, occasional)
- PIK3CA (phosphatidylinositol-4,5-bisphosphate 3-kinase catalytic subunit alpha): megalencephaly-capillary malformation-polymicrogyria syndrome (OMIM:602501)
- PIK3R2 (phosphoinositide-3-kinase regulatory subunit 2): megalencephaly-polymicrogyria-polydactyly-hydrocephalus syndrome 1 (OMIM:603387); Megalencephaly-polymicrogyria-postaxial polydactyly-hydrocephalus syndrome (ORPHA:83473, very frequent)
- PTCH1 (patched 1): Septopreoptic holoprosencephaly (ORPHA:280195, occasional)
- RAB39B (RAB39B, member RAS oncogene family): early-onset parkinsonism-intellectual disability syndrome (OMIM:311510)
- SHH (sonic hedgehog signaling molecule): Septopreoptic holoprosencephaly (ORPHA:280195, occasional)
- SIX3 (SIX homeobox 3): Septopreoptic holoprosencephaly (ORPHA:280195, occasional)
- SMO (smoothened, frizzled class receptor): Curry-Jones syndrome (OMIM:601707, 1/10)
- SMS (spermine synthase): X-linked intellectual disability, Snyder type (ORPHA:3063, very rare)
- STIL (STIL centriolar assembly protein): Septopreoptic holoprosencephaly (ORPHA:280195, occasional)
- STRADA (STE20 related adaptor alpha): Polyhydramnios-megalencephaly-symptomatic epilepsy syndrome (ORPHA:500533, very frequent); polyhydramnios, megalencephaly, and symptomatic epilepsy (OMIM:611087)
- TBC1D7 (TBC1 domain family member 7): macrocephaly/megalencephaly syndrome, autosomal recessive (OMIM:248000)
- TGIF1 (TGFB induced factor homeobox 1): Septopreoptic holoprosencephaly (ORPHA:280195, occasional)
- ZIC2 (Zic family zinc finger 2): Septopreoptic holoprosencephaly (ORPHA:280195, occasional)

Further genes annotated to more specific terms (11):
DEPDC5 HRAS NRAS PTEN SCN3A IFNG NPRL3 NPRL2 TSC2 TSC1 KRAS
